Organism: Homo sapiens
Source: ChEA3 tissue library, retina
Content: genes co-expressed with the factor in samples of this tissue

Co-expressed genes (300):
IGHV1-24, IGKV1-12, ACTA2, MATN4, JCHAIN, AC233755.1, PTGER4, IGHV4-4, IGHV4-31, RBMY2JP, TRBJ1-5, TUBB1P2, ITGBL1, PEAR1, IGLV3-30, IGHV3-48, MSC, LIMA1, IGLV3-12, CD274, CH17-224D4.1, RPL29P19, FHL5, IGHV1-69, IGHV4-61,
IGLV2-8, TLR4, FHL2, ANKRD1, CPA4, IGHV3OR16-9, AMIGO2, PTGDR, SRGN, SERPINE2, PTX3, FOXC2, TMEM165, SLC26A4, IGLV3-19, CCL7, IGLV1-44, BMP5, GLIPR1, EVA1A, IGHV1-67, ADH1B, SRPX2, LEPR, IGFBP6,
IGHV3-20, IGKV1D-13, AC010878.3, TMEM200A, TWIST2, MBNL1, IGHV7-56, EDNRA, TMEM71, RPS9P1, NR0B1, SPOCD1, PLIN1, IGHV1OR16-1, CST2, CIDEC, MGP, CTD-2290P7.1, CDKN2A, TNFRSF12A, CD59, ACTBL2, KITLG, IGLC3, RAP1B,
LOC100421166, C12orf75, PLAUR, TMEM233, IGHV1-69-2, SDC1, MLPH, GPR176, IZUMO1R, PLAGL1, WBP1LP2, SHC3, NKX2-5, MYL6, MMP25, GLIPR2, FABP4, IGHJ5, DSTN, ADAMTSL1, STEAP1, UCN2, HIGD1AP4, TRGJP, IFI16,
IGLL5, NLRP3, PMAIP1, IGLV3-21, RECQL, MSRB3, FOSL1, CPA3, SRPX, GREM1, TPM4, IGFBP7, WNK4, ATP10A, EDN1, COL14A1, LIMS1, HMX2, WNT5B, FST, LTF, GBP1, FRMD6, AC098614.2, TIMP4,
IGKV1-33, IGHM, GS1-393G12.13, MME, HNRNPCP3, CH17-60O17.5, STARD13, CSRP1, IGHG1, CCN2, PHLDA2, PLEKHN1, IKBIP, RP11-1070B7.2, BCAP29, GBP3, OGN, CD151, FAS, CLIC4, KLHL4, GGTA1P, PDLIM7, DYNC1I2P1, RGS5,
CD9, SMTN, INHBA, STK17A, YY2, CSPG4, CITED2, GSTO1, IFNE, NT5E, IFNWP19, C1QTNF2, TAGLN, AC037459.4, TNS1, RAB44, FN1, IGLV3-25, DNMBP, AC233755.2, DLC1, ARPC1B, CKAP4, RTL3, RASA3,
CTXN1, RPL35P2, NEXN, TDO2, NHERF2, SERPINE1, S100A16, ESM1, STAT6, IGHV2-26, PODN, CCDC71L, IGHV3-33, PHB1P3, ATP8B1, TMEM255B, CTB-60B18.23, DYNLT4, IGKV1D-35, CEP55, TNFRSF10D, RP11-703I16.3, STBD1, ARPC5, PHLDA3,
BMAL2, GZMK, ANXA2P3, IGHV2-5, CPNE7, ASB1, PLA2G15, IGHV1-3, KLF2, TMEM158, VAMP5, TGFB1I1, HNRNPA1P61, CKLF-CMTM1, BUB3P1, TPM3P8, PLS3, RP11-115L11.1, TNFRSF10C, CYLD, ATP5F1AP2, HCG4P7, CPOX, SERINC2, RP11-196G11.1,
STEAP1B, RXFP1, MT1E, IFNWP2, EXOSC3P1, PALM2AKAP2, SERPINH1P1, GLRX3, PLN, RAP1BP1, CFAP45, TREX2, CORO7-PAM16, ANXA2, NOC3L, IFI44, IGKV1-16, CAP1, OLFML3, SEC22B, TMEM156, IL1RAPL1, NCAPD2P1, RPS2P55, ISG15,
KRT18P45, TNS2, IGKV3-15, ARPC5L, AP1S1, RPL24P8, CSF2, GTF2H3, ELK3, TOMM34, KRT85, P3H2, SPHK1, FAP, TAX1BP3, ULBP2, UBL4B, TAF7L, KLHL38, PPIAP15, AC105342.1, APBB1IP, RSU1, ANTXR2, CORO1C,
MDFIC, RIPPLY1, ADK, ALX1, AL772307.1, TNXB, HSPA12B, BAG2, PARVA, AOX1, DCBLD1, GATA6, PI16, TOR1A, ANO10, RPL23AP65, TUBB6, FXYD6P3, QSOX1, TWIST1, SETP2, HMCN1, MRPS10, USP9YP25, ADAM19

Transcription factor: TBX18 (T-box transcription factor 18)
